Organism: Homo sapiens
Source: Enrichr library Rare Diseases AutoRIF ARCHS4 Predictions
Set type: genes associated with a disease
Resource: https://amp.pharm.mssm.edu/geneshot/

Genes (200):
TMPO, DEPDC1, U2AF2, PA2G4, GANAB, TRIM28, IPO5, HNRNPU, SHMT2, SF3B3, POLA1, PARP1, LMNB1, KIF4A, XPO5, TICRR, ANLN, SSRP1, KIF23, RAD54L, VARS1, HNRNPF, BUB1B, UBA2, NONO,
EIF3B, DTL, KIF2C, CDC45, TYMS, NAA50, CCT4, XPO1, CCNF, NSUN2, NSD2, NUSAP1, NUP153, NCAPH, PAICS, AHCY, CCNA2, NOLC1, PCNA, EIF5A, TIMELESS, SERBP1, TK1, WDR5, SUPT16H,
CDC20, TOPBP1, HCFC1, PKMYT1, CDCA8, TACC3, LRRC59, LIG1, FEN1, CSE1L, HDGF, TRIP13, MCM4, SAE1, DDX21, RFC3, SMC4, PRPF19, MYBL2, KIF20A, KPNB1, ILF3, KIF22, HNRNPUL1, INCENP,
IPO7, MCM10, TRAP1, NCAPG, PRC1, DHFR, MTHFD1, SMC1A, ABCE1, ASPM, MCM2, ATAD3A, PRPF8, MYBBP1A, BUB1, ICMT, FANCI, MASTL, HSPA9, HSPD1, CCNB1, SRSF1, PES1, NCAPD3, ESPL1,
RRM1, RRP1B, RFWD3, G3BP1, JPT2, NEMP1, IPO4, ZWINT, CIP2A, STIP1, PRKDC, RACGAP1, TFDP1, ANAPC1, TSR1, HASPIN, EXO1, DARS2, MKI67, SRPK1, ECT2, ATAD2, DHX15, KHSRP, IMPDH2,
SKA3, NOP14, IQGAP3, WDHD1, DHX37, RCC2, YBX1, RCC1, POLE, HUWE1, SNRNP200, CAD, RRM2, CKAP5, KIFC1, XRCC6, SMPD4, TOP2A, SNRPB, CNOT1, NUP205, ETF1, MCM5, PTBP1, FOXM1,
EIF4G1, PPM1G, SLC1A5, SHCBP1, HNRNPAB, XPOT, PLK4, POLD1, CCT3, ALYREF, NCAPD2, LARP1, GART, PLK1, TARS1, CCT6A, GCN1, NDC1, TCF19, CDC25A, CDCA5, HJURP, HNRNPL, CDCA2, MCM7,
DDX11, CTPS1, CCT7, KIF11, LMNB2, CHAF1A, SPAG5, CDC6, NUP188, E2F1, MELK, CEP55, TPX2, ORC1, IARS1, XRCC5, CCT5, ARHGAP11A, SYNCRIP, LRPPRC, NOC2L, HEATR1, MCM3, DHX9, NCAPG2

Gene list: Rothmund Thomson syndrome
